Phenotype: abnormal susceptibility to Picornaviridae infection
Species: Mus musculus
Database: Mouse Genome Informatics, Mammalian Phenotype annotations of single-gene genotypes
Description: any anomaly in the likelihood that an organism will develop ill effects from infection with one of the small, icosahedral viruses with a single-stranded, highly diverse positive-sense, non-segemented RNA genomes or from components of or toxins produced by a virus from this Family
Identifier: MP:0020936
Synonyms: altered susceptibility to Picornaviridae infection; altered susceptibility to picornavirus infection
Parent terms: is a abnormal susceptibility to Riboviria infection
Child terms with annotated genes: increased susceptibility to Picornaviridae infection (22); decreased susceptibility to Picornaviridae infection (12)

Genes whose perturbation gives this phenotype (1):
- Uggt1 (UDP-glucose glycoprotein glucosyltransferase 1): Uggt1<tm1a(KOMP)Wtsi>/Uggt1<+> PMID:28545059

Further genes annotated to more specific terms (33):
Dmd, Stat2, Nfkb1, Ccl3, Cd8a, Ube2s, Plp1, Gt(ROSA)26Sor, Tyk2, Trim65, Prf1, Ifih1, Irf7, Mavs, Ifnar1, Myd88, Trim29, Peli3, Tlr3, Cd4, Oasl1, Rnasel, Mmp9, Mbp, Fasl,
Irf3, Eif2ak2, Ticam1, Trim13, Fas, Dhx58, Atf2, Rnf144b
